# nodose placode

Organism: Mus musculus
Source: Alliance of Genome Resources curated wild-type expression
Aspect: anatomical structure

Genes expressed here (10):
- Cdkn1a (cyclin dependent kinase inhibitor 1A): (TS15, immunohistochemistry) PMID:37345578; (TS17, immunohistochemistry) PMID:37345578
- Isl1 (ISL1 transcription factor, LIM/homeodomain): (TS15, immunohistochemistry) PMID:22102600; (TS17, immunohistochemistry) PMID:22102600
- Neurog1 (neurogenin 1): (TS15, RNA in situ) PMID:9539122
- Dll1 (delta like canonical Notch ligand 1): (TS15, RNA in situ) PMID:9539123
- Phox2a (paired-like homeobox 2a): (TS16, immunohistochemistry) PMID:9539123; (TS15, immunohistochemistry) PMID:9539123; 3 more
- Shox2 (SHOX homeobox 2): (TS17, RNA in situ) PMID:39389973
- Phox2b (paired-like homeobox 2b): (TS15, immunohistochemistry) PMID:22102600; (TS17, immunohistochemistry) PMID:22102600
- Sox10 (SRY (sex determining region Y)-box 10): (TS15, RNA in situ) PMID:24315854
- Neurog2 (neurogenin 2): (TS16, RNA in situ) PMID:9539123; (TS15, RNA in situ) PMID:9539123; 1 more
- App (amyloid beta precursor protein): (TS15, immunohistochemistry) PMID:8207383

Identifier: EMAPA:36759
Parent terms: is a epibranchial placode
